# HNF4G (hepatocyte nuclear factor 4 gamma)

Organism: Homo sapiens
Source: ChIP-Atlas target genes
Method: ChIP-seq peaks within 1 kb of the transcription start site, averaged over public experiments; at most 1,000 genes are listed

Genes ranked by mean peak score (1000):
MIA2, MTRNR2L2, NAT1, HAAO, GREB1, TRIM49D2, TRIM49D1, ABCC6, HNF1A, SELENOP, NFKBIA, DHX36, DAAM1, FAM107B, ZNF341, MTRNR2L8, NR1I3, PHF12, CYP3A43, AHSG, PKP4, RAB17, NANOGP8, CCN5, CSTF1,
AURKA, NFIB, NRL, DCAF11, PGC, C4orf51, VIL1, C1orf116, SUN2, DNAJB3P, SCAF11, FZD1, ZNF232, NEURL2, CTSA, AGMAT, UBR4, SMARCD2, HSPA12A, ENO4, AHCY, MVP, NPAS4, KCTD3, TATDN3,
NSL1, SLC45A4, ZFAND5, CBS, AQP11, EVA1C, PDXP, AP1AR, CHRNA2, MAP3K11, ALKBH7, ACOX2, SPIDR, HGD, SCNN1A, CDKN1A, AASS, REP15, NGEF, ABCD3, SLC19A3, PABPN1, PINK1, NFIA, ACY1,
ZNF567, F10, RAB37, KIF21A, CA5A, DENND2B, HNMT, KNL1, PHF8, PUS10, SLCO2B1, IQANK1, SACK1H, APOB, SHISA5, SMG5, LARP1, SDCBP2, DNPEP, PDLIM2, ATP7B, ALG11, TMT1B, C3, SLC9B1,
PEX13, DENND5B, DEAF1, CROT, CYP27A1, ISOC1, CFB, FKBP5, NDUFA6, HADHB, HADHA, ZNF214, NLRP14, SPIC, F12, FYB2, CYB5R3, PCYT2, FASTKD1, AGT, CCDC107, CD36, SLC13A1, GDI2, ZNF22,
IQSEC3, DNAJC22, CPPED1, MAP3K6, F2, ANKS4B, MLF2, EGFR, MOV10L1, PRICKLE2, IGSF23, GSDMD, MTMR4, ADGRG7, ANXA9, AJUBA, F7, SUCLA2, MAP3K7CL, ZNF219, ORC2, PSMA5, ZNF184, IL32, SCP2,
CBY3, MRPL2, KLC4, NQO2, DOK4, C14orf119, ACIN1, TACO1, ACACB, TK1, XKR7, SEPTIN9, SRSF11, LRRC40, NID1, XYLB, FGD4, LBX2, SLC36A1, MPHOSPH10, MCEE, PALM2AKAP2, CYP8B1, ABLIM1, SLF1,
KIAA0825, RGPD2, RGPD1, RBKS, BABAM2, BLTP3B, CREB3L3, CDKN2AIP, GAMT, DHRS3, HSPE1-MOB4, HSPE1, HSPD1, SLC19A2, PLXNB2, PDE11A, MCRIP1, MGAT1, KRTAP5-7, SARDH, MMP15, AKAP1, ATXN7, NEU4, SLC28A1,
APOC2, SECTM1, DNMT3A, LIME1, NEBL, FCHO2, MARK2, PPIP5K2, GNG4, GIN1, ZNF287, STARD7, ASGR2, FAF2, IDH1, C1GALT1, TTC31, CHST13, CCDC68, DECR1, NR0B2, MPND, BTG1, TRIM15, CAMSAP3,
IST1, STPG3, PLEKHG6, ENTPD8, SEC16B, QNG1, MST1, PPIL2, H4C3, EHHADH, LCAT, SEC23A, MGST2, UGDH, PEAK3, SERPINF1, MRPL20, VAMP5, MMADHC, GDF15, TMBIM1, SCARB1, UBA5, IGFBP1, SLC15A2,
TFR2, SPATC1L, PKLR, BORCS7, ATF6, KRT8, SLC22A3, SPPL2A, PRKCSH, ODAD3, INHBE, SLC2A14, SNX33, TMEM139, GLTPD2, MAF, PIPOX, NAT2, PGLYRP2, TANK, CDC27, TJAP1, GAB1, PANK1, ERN1,
TM4SF5, HSPG2, TCIRG1, PHACTR4, PDE4C, ANO6, SH3BGRL2, NEK2, ABAT, EPN1, AMACR, IL11RA, PRRG4, C1orf115, COPS4, CRK, RAP1GAP, ZNF827, ZNF764, GPT, CSRNP1, SKIC2, NELFE, CDC14B, CAMK1,
SMLR1, TREH, BRIP1, RABGGTB, SLC26A1, IFNGR1, ERCC4, RIN3, CCR6, SOD2, HPR, RCL1, ZNF547, TRAPPC2B, RDH5, IL7, GOLPH3, SH3BP2, WDR36, MAN2C1, UMPS, PRAME, CCDC142, TCAF1, PRAP1,
FUT5, EPS8L3, OTULIN, ACY3, MTUS1, PEPD, TAOK3, MAP2K3, ALDH3A2, SLC22A7, DIP2C-AS1, TDP2, ACOT13, SDC1, JPH4, SLC35D1, TIPARP, ASGR1, PALM3, TNFRSF10B, DLX2, TRIM14, ZFAND2B, ELK4, G3BP2,
RGPD5, GLYATL1, HOXA10, SLC31A2, ACSL5, CDIP1, DONSON, DAO, HSD17B11, G6PC1, APOC3, LEAP2, C4B_2, C4B, MED30, HMGCS1, MYO1A, RCAN1, QPRT, PTPA, CRAT, ZFYVE27, MXRA8, UBA6, RGPD6,
MYADM, AFF3, ZHX3, UTP14C, PGPEP1, LOC110384692, C4A, CES1, TMEM177, WNK4, C3orf86P, CYP4F3, SELENOS, PCK1, GPR35, IQCN, SPATA2, GIPC2, ETFA, PER1, RMND5A, CALML4, ADPRM, ZBTB4, POLR2A,
MMACHC, CCDC163, DBI, C2orf76, SERPINA1, RBIS, ACOT2, GALK1, CLASP1, ASAH1, MSH5, SPINT3, EPHX2, GUCA2B, SLC10A5, NIPSNAP1, RFESD, CLDN14, ZNF444, INTS9, HMBOX1, LSM2, BLCAP, SHPK, CTNS,
A1BG, CX3CL1, ADAP1, AP3S1, GFM1, C18orf21, ZNG1E, RPS12, STX16, SH3D19, ADD3, PAAF1, COA4, CLDN23, AGFG2, PHF19, CES2, VARS2, MTARC1, SUOX, CLDN19, SLC22A10, ID1, AJM1, METTL8,
DCAF17, RFPL2, RAB32, PUM2, PELO, ITGA1, MRPL40, LIN54, HIRA, TEAD3, TMT1A, BLOC1S5, COBLL1, CCDC90B, PYROXD1, N4BP2L1, UGT2B10, GRTP1, RWDD3, PEX11G, CCL16, NFATC3, ACO1, WFDC3, DNTTIP1,
C4BPB, NUP107, INMT, PROZ, CRLS1, CLYBL, CCDC71, KAT8, PLXNB1, COMT, NUDCD1, SLC44A4, DECR2, OGDHL, ARSB, DDC, ZNG1C, GIPC1, C2, ZNF564, S100A16, TMEM17, POLR2H, MIA3, APOM,
GPHA2, TPD52, AKAP7, H4C12, NHSL1, BRCA1, TRMT2A, RANBP1, HSD17B4, MT2A, MRPS24, MFN2, CLIC1, RBMS1, TLE1, BDH1, APRT, TMEM254, SIRT3, PSMD13, IQGAP2, EIF4EBP3, NDUFS1, EEF1B2, TXLNA,
TMEM80, C11orf24, TPRN, SORT1, AMN, PAK4, SLC7A5, PERP, NFE2L2, ANK3, NR1H3, SLC29A2, RBP5, NR1D1, NUDT16, MOK, DOK7, SOS1, DLC1, DGKD, CYB5A, APOD, C1orf174, ZNF512B, GSTK1,
TTC38, RNF31, PSME2, ZCRB1, NDRG2, HMGCR, AIG1, PNPO, HPN, TOP1MT, TECPR1, CMPK1, GLT8D1, IL13RA1, ADGRA1, LRRC26, SLC35A3, BRSK2, RPS3A, CYCS, BCAR3, EHF, CIART, TWF2, KLK2,
TSPAN33, EFNA1, TRIB1, UCKL1, FAM151A, SAXO1, RRAGA, ATXN2, POFUT3, ITPK1, SOAT2, BAAT, SLC27A5, SRSF4, E2F5, ZNG1F, ATAT1, TTC21B, BHLHA15, FABP1, TBCCD1, TIPE1, NCOA4, HRCT1, TPT1,
C8A, RAD50, PPP1R12B, GOT1, CLDN8, MTA2, VEGFA, TMEM256, CYB5B, AP4S1, TARP, SNTG1, FAHD2A, VTN, GPRC5C, BPHL, AGMO, MGMT, CRPPA, NADK2, SLC30A4, CCL20, ACSM2A, WDR90, TSLIG1,
RBBP4, LAPTM4A, HAL, POMGNT1, TUBG1, RETREG3, MBNL1, DLGAP4, RPL28, PCGF5, ATXN1, SLC2A8, RBM42, TUBG2, VPS28, JMJD1C, LPIN3, PHF14, PIK3R2, HOXC6, HOXC4, ECI1, CACNB2, ANKRD40CL, CITED2,
PDZK1, TIMCC, ANKRD26, U2AF2, ZC3H6, TOGARAM1, KLHL28, AIP, MACF1, TMEM150A, CSNK1A1, CHD1, PRR13, PLA2G12B, TLDC2, EPHA7, RNF149, VANGL1, RPS15, CIDEC, THNSL1, RTP3, MTRNR2L9, SLITRK6, GCHFR,
IFT38, ACSM2B, STAT5B, GFER, MYL12B, OPA3, MTIF2, TMEM140, GRB7, CREBRF, C15orf61, FBXL12, ASPH, NR2F6, TMEM242, SMAD4, SLC39A5, SMAGP, ASB9, AMT, NSUN5, NRTN, SERPINA10, MAB21L4, ARID5B,
RNF19A, CCL15, SLC39A1, CREB3L4, CHD9, LRP1, KIFC3, RFX7, POLD4, HYAL2, TFDP2, SERPINC1, DRG2, PRXL2A, LDHA, GMPPA, AKR1C4, MED23, AQP3, ARL5A, PGAP3, ERBB2, ACADL, FGA, PRLR,
PIKFYVE, SF3B2, PROS1, B2M, SMIM11B, SMIM11, KANSL3, MIEF1, GPR160, AIFM2, TSN, MAF1, CEP170B, ARHGEF16, FEZF1, SHF, ZNF624, TTI2, RNF5, AGPAT1, MASP2, UGGT2, PKIG, LDLRAD4, LAMTOR5,
ASPDH, TF, CYP4A11, ORM1, RPL27, FBLN1, PCGF2, IL22RA2, GNAL, IRF9, IP6K3, GBA1, ZNF600, POLR1H, POM121, MTFR2, CLRN3, ARSF, TMCO1, GRM4, DUS1L, PRODH2, MAP4K5, GXYLT1, ATL1,
IL1RN, CMTM8, MYO5B, NDUFAB1, UGT2B15, BIRC5, TMEM91, IPO4, TRAPPC12, GOLGA3, ECHDC2, SLC35D2, RPP40, ATF7IP, FNIP1, CYP2C8, SMIM12, C9, TTLL12, SCAF4, GDPGP1, CIB1, SELENBP1, HEPACAM2, TBL1X,
HPS5, GTF2H1, SERPIND1, PRDM10, FGFR4, ZNF687, MOGAT3, SULT1A4, SULT1A3, NINJ1, CRADD, INPP4B, TSEN34, RHBDD1, MBOAT7, IRS1, FAM161B, COQ6, CELSR3, ABCC2, CYP4F11, NAGA, APOA1, SEMA4B, FITM2,
CYP19A1, SYNCRIP, AKTIP, MBNL2, SLC7A9, HOPX, SHFL, LOC100129484, OPA1, GSTM4, C8B, FAM13A, SLC5A9, TMEM181, LTV1, DNAJC15, TMSB10, HTR5A, BPIFB2, CAMKK2, NIPAL1, CNGA1, CYP21A2, SLC22A9, NDUFS7,
CD2BP2, TBP, PSMB1, CFAP20, CCDC43, SLC30A1, S100P, APOA2, KMT5A, FBXW5, C8G, MSL2, FOXJ3, SLC31A1, FKBP15, TMEM9, EHBP1L1, ZNF394, SEMA4G, FAM47E-STBD1, FAM47E, SERPINB1, HID1, ACOT1, CPN2,
PLEKHM3, FUT6, SEH1L, CCDC93, B4GALT4, ADH4, LGALS4, SYT17, RAP1GAP2, ESRRA, NOL7, PEX3, ADAT2, JAML, STN1, MCHR1, ATP1B1, MAPK6, TP53I3, TSLIG3B, LDAH, TRIM48, KYNU, FDX1, MTRNR2L10,
NME1-NME2, NME1, NCOA2, HEATR5A, FAABTP, PRR5, SKI, MTF2, ENPP7, HERC5, C1QTNF6, SLC22A23, SETD7, LRRC36, STAT3, PWP1, PIK3AP1, EPHX1, VTA1, TCIM, NMBR, ZDHHC9, NRSN2, RPS7, RPL34,
SSTR1, TTC12, ACAT2, PTBP1, FRA10AC1, AK3, TRAPPC10, COX20, ZNF747, GPR137, LRIG2, ADGRF3, TGIF1, HPD, TRUB1, MYH7, RBM25, SLC39A6, TMEM202, GALNT18, TMEM204, SHC1, CKS1B, ACSM1, IRF5,
ZSCAN32, ZNF174, HPCAL1, AMBP, GDF10, SYN3, SDHAF1, ATXN7L1, SLC25A26, RBM47, NIT2, TOX4, RABGGTA, RAB2B, GMNN, USP40, SHBG, PKP2, USP10, ZBED4, TMEM14A, GSK3B, GAS2, L1CAM, YEATS4,
FTCDNL1, SLC16A3, RANBP2, NUF2, DCLRE1C, CRYBG1, CWC25, ARGLU1, USPL1, PLEK2, HMGB1, ZNF57, DQX1, EIF4G3, RREB1, LZTS3, TMEM86B, ZC3H4, TAS1R3, RBP4, FBXO33, LRP10, NPM2, MUC13, SPATA33
